Organism: Rattus norvegicus
Source: Gene Ontology annotations
Aspect: biological process
Evidence codes: IBA biological aspect of ancestor; IMP mutant phenotype; ISO sequence orthology

Genes annotated directly (3):
- Ccdc186 (coiled-coil domain containing 186): acts upstream of or within, ISO
- LOC134484027 (40-kDa huntingtin-associated protein): involved in, IMP PMID:16476778; IBA
- F8a1 (coagulation factor VIII-associated 1): involved in, IMP PMID:16476778; IBA

Further genes annotated to more specific terms (52):
Myo1c, Bicdl2, Prkcz, Cln3, Kifc2, Hap1, Ap3b1, Madd, Bloc1s5, Trak2, Actn4, Kif28, Ap3m2, Kif13b, Trim46, Kif13a, Syt4, Pafah1b1, Wasl, Bloc1s4, Ap3b2, Sybu, Ap3m1, Ap3d1, Ndel1,
Dync1i1, Bloc1s1, Ppfia2, Kifc1, Myo5a, Vamp7, Snapin, Kif1a, Bloc1s6, Kif1b, Bloc1s2, Rasgrp1, Map2k1, Htt, Dtnbp1, Rab1a, Nde1, Bloc1s3, ENSRNOG00000062839, Tanc2, Kif5b, Ap3s1, Fyco1, Kif5a, Ap3s2,
Fnbp1l, Kif1c

GO term: vesicle cytoskeletal trafficking
The directed movement of a vesicle along a cytoskeletal fiber such as a microtubule or and actin filament, mediated by motor proteins.
Identifier: GO:0099518
Synonyms: cytoskeletal fiber-based vesicle localization; vesicle cytoskeletal transport
Parent terms: is a cytoskeleton-dependent intracellular transport; is a establishment of vesicle localization
Child terms with annotated genes: vesicle transport along actin filament (5); vesicle transport along microtubule (44); synaptic vesicle cytoskeletal transport (20); dense core granule cytoskeletal transport (9)
